Organism: Homo sapiens
Source: ChEA3, Enrichr query co-occurrence library
Content: the 300 genes that most often appear with the factor in gene lists submitted for enrichment analysis

Co-occurring genes (298):
NCOA3, HOOK2, BHLHE40, GDF15, HHAT, EGR1, PKN1, PXDN, AURKB, ID3, DPYSL2, LRIG1, HSPB1, ITM2C, CCND1, ID1, CTDSP2, CDKN1A, DDIT4, SERPINB8, TCF7L1, JUNB, FOS, MLF2, JUN,
AGRN, CKB, NOTCH1, MELTF, ISYNA1, TM7SF2, MDK, SOX4, GPC1, PTP4A3, DHRS3, MXD4, GATD3, PLEC, CRIP2, PLXNB1, CELSR1, DDR2, LTBP4, GNPDA1, PHLDA3, BBC3, FASN, CEBPB, PRKCSH,
SMIM29, CXXC5, TP53INP1, BTG2, C1D, GSN, CSTB, ATF3, TRAF3, NEURL1, PTPRF, FSCN1, ADM, LGALS3BP, EFNA2, SOCS2, SREBF1, IGFBP2, TXNIP, TTYH3, TPM1, HOOK1, PRNP, DNPEP, LMNA,
SGK1, DUSP6, MFGE8, PHLDA1, JUND, S100A6, HES4, RXRA, CEBPD, CD82, ABCB1, SULF2, IRF2BPL, VIM, POLR1G, APOE, GRN, MKNK2, PLXNB2, STAT1, ADGRG1, PKM, DDR1, EPHA2, ENC1,
MYC, DUSP5, FGFR1, TLE2, PDLIM7, E2F2, SSBP4, CHEK2, EPS8L2, LAMA5, ISG15, FZD2, NDRG2, KLF4, EPAS1, NPDC1, FCGRT, ZFP36L1, ZBTB7B, NOTCH3, NRP1, JUP, PIGU, RHOB, DDOST,
GADD45A, JAG1, ARID5B, TCF7L2, AHNAK, LTBP2, LRFN4, ARHGEF2, MIB2, IRS2, TNS3, SORBS3, LGALS1, SLC1A5, SORL1, PITPNM1, MRPL41, NFIA, PTPRU, SYTL1, PALM, ZFP36L2, SPRY1, ABCA1, ZNF358,
MRPS12, MAZ, KLF2, ID2, ZNF385A, TNIP1, IFITM3, DRAM1, SQSTM1, KLF6, SVIL, NCOR2, GAS6, ACTA2, NREP, NR2F6, ETS2, IER3, TMEM132A, CHD6, CAV1, KCNN4, RNASE12, RALGDS, MARCKSL1,
TLE5, ITGA3, OSER1, SPRY2, CCND2, TSPAN4, TRIM8, EFNA1, SMAD3, EEF1A2, CDT1, SLC27A3, TRIB3, PHGDH, RELB, NUPR1, FLNA, CITED2, STAT6, TGFBI, AVPI1, PTMS, TNFRSF12A, MEGF6, HOMER3,
KRT8, NME3, ATP1B1, MT2A, HMGCS1, NES, RARA, NOP53, EMP3, SLC7A5, GAA, FADS1, SLC16A3, PPL, METRN, NEDD4L, TINAGL1, FZD9, SERPINH1, NFKBIA, SLC33A2, IFI6, ZFHX3, H2AX, VCAN,
IGFBP4, CAMK2N1, CDK6, BHLHE41, TRIM28, ALDOA, PGF, H1-2, PLAU, LY6E, MXI1, BCL3, GC, TOP2A, ETV4, NINJ1, TSC22D1, VASN, S100A4, H1-10, H1-0, TP53INP2, NHSL3, ZNF395, CHPF,
REXO2, BCAR1, LDLR, TFAP4, COLEC11, COL18A1, SESN1, BCL6, TGIF1, SLC2A1, QSOX1, NFIB, HSPG2, ARRB1, TIMP1, BCL11A, COL1A1, PLK2, DUSP12, AHNAK2, FANCA, JAG2, LMO2, CSF1, SALL2,
MMP14, HMGA1, PDPK1, IER5, CYFIP2, RIN1, FOSL1, MGLL, MCM7, F2R, ABLIM1, FHL2, TNFRSF14, PGPEP1, ITPR3, SEC14L2, ZMIZ1, DPYSL3, SMAD7, SERINC2, SERPINE2, MEIS2, CIC

Transcription factor: ZNF219 (zinc finger protein 219)
